Organism: Candida albicans SC5314
Source: Candida Genome Database phenotype annotations (part 1 of 2)

Genes whose perturbation gives this phenotype (281):
- DHH1: null, homozygous diploid, classical genetics, less developed germ tubes with fewer septa PMID:40096135
- GRF10: null, homozygous diploid, classical genetics PMID:36847358; null, homozygous diploid, classical genetics, phosphate limitation PMID:22253901
- SNU13: repressible, heterozygous diploid, large-scale survey PMID:38980041
- BRG1: null, homozygous diploid, classical genetics, mutant forms fewer than 30% filamentous cells during infection PMID:36847358; null, homozygous diploid, classical genetics, in the presence of hemin at pH 5.5 PMID:38470537; null, homozygous diploid, classical genetics PMID:22276126
- FGR18: unspecified, heterozygous diploid, classical genetics, solid Spider medium, transposon insertion proximal to, but not within, the ORF PMID:12773383
- CAALFM_CR06040WA: null, homozygous diploid, classical genetics, under all inducing conditions tested PMID:38949302
- MNN14: null, homozygous diploid, classical genetics, 20% serum, or pH 6.5, or solid Spider medium PMID:23886038
- RIM11: null, homozygous diploid, classical genetics, under all inducing conditions tested PMID:38949302
- CDC19 (pyruvate kinase): null, heterozygous diploid, classical genetics, solid Spider medium, heterozygous transposon insertion PMID:12773383
- PRR2: null, homozygous diploid, classical genetics, under all inducing conditions tested PMID:38949302
- SAK1: null, homozygous diploid, classical genetics, under all inducing conditions tested PMID:38949302
- NUS1: repressible, heterozygous diploid, classical genetics PMID:38874344
- RME1: overexpression, homozygous diploid, classical genetics PMID:39078139
- LIG4: null, heterozygous diploid, classical genetics, various solid media, phenotype is intermediate between that of wild type and the homozygous null mutant PMID:11119499; null, homozygous diploid, classical genetics, solid Spider, pH 6.8, 7.3, 7.36; solid YPD, solid M199 at pH PMID:11119499
- FGR29 (Fgr29p): null, heterozygous diploid, classical genetics, solid Spider medium, heterozygous transposon insertion PMID:12773383
- RER2: repressible, heterozygous diploid, classical genetics PMID:38874344
- YPP1: null, homozygous diploid, classical genetics PMID:35164565
- SIN3: null, heterozygous diploid, classical genetics, solid Spider medium, heterozygous transposon insertion PMID:12773383
- HSH49: repressible, heterozygous diploid, large-scale survey PMID:38980041
- PGI1: repressible, heterozygous diploid, classical genetics, after 24 h of repression by 25 ug/ml doxycycline PMID:41717330
- CPH2: null, homozygous diploid, classical genetics PMID:36847358
- KIC1: null, homozygous diploid, classical genetics, under all inducing conditions tested PMID:38949302
- RSR1: unspecified, heterozygous diploid, classical genetics, solid Spider medium, transposon insertion proximal to, but not within, the ORF PMID:12773383
- SOH1: null, homozygous diploid, classical genetics PMID:22496666
- FLC1: null, homozygous diploid, classical genetics PMID:16717099
- END3: null, homozygous diploid, classical genetics PMID:35234488
- VMA2: repressible, heterozygous diploid, classical genetics, repressing conditions (doxycycline) PMID:25038082
- SWE1: null, homozygous diploid, classical genetics, under all inducing conditions tested PMID:38949302
- PRP8: repressible, heterozygous diploid, large-scale survey PMID:38980041
- MED7: null, homozygous diploid, classical genetics, elevated temperature (37 or 42 deg), alkaline or neutral pH PMID:25375174
- CAALFM_C302290WA: null, heterozygous diploid, classical genetics, solid Spider medium, heterozygous transposon insertion PMID:12773383
- RAS2: unspecified, heterozygous diploid, classical genetics, solid Spider medium, transposon insertion proximal to, but not within, the ORF PMID:12773383
- SMD3: repressible, heterozygous diploid, large-scale survey PMID:38980041
- SPT4: repressible, heterozygous diploid, large-scale survey PMID:38980041
- NAM8: repressible, heterozygous diploid, large-scale survey PMID:38980041
- DPM1: repressible, heterozygous diploid, classical genetics, partially repressing conditions (doxycyclin), serum or Spide PMID:26299246
- NGG1: null, homozygous diploid, classical genetics PMID:35350439
- CFL1: null, homozygous diploid, classical genetics PMID:24631590
- STV1: null, homozygous diploid, classical genetics, liquid Spider medium, with mannitol as carbon source, reduction by 40% PMID:23884420
- LAT1: null, homozygous diploid, classical genetics PMID:41837434
- AFT2: null, homozygous diploid, classical genetics, solid Spider medium, 5 days incubation at 37 deg PMID:23626810; null, homozygous diploid, classical genetics, Spider or YPG plus 10% serum medium, 37 degrees C, 4 days PMID:20595261
- ZCF31: null, homozygous diploid, classical genetics PMID:36847358
- VPS51: null, homozygous diploid, classical genetics, filamentation inducing solid media PMID:36226807
- POP2: null, homozygous diploid, classical genetics, YPD medium with 10% serum or Spider medium PMID:21299651
- CUP5: repressible, heterozygous diploid, classical genetics, repressive conditions, doxycycline or tetracycline PMID:23913543
- VPS52: null, homozygous diploid, classical genetics, filamentation inducing solid media PMID:36226807
- ATG1: null, homozygous diploid, classical genetics, under all inducing conditions tested PMID:38949302
- SMX2: repressible, heterozygous diploid, large-scale survey PMID:38980041
- FGR2: null, heterozygous diploid, classical genetics, solid Spider medium, heterozygous transposon insertion PMID:12773383
- VPS15: null, homozygous diploid, classical genetics PMID:26472756
- HIR1: null, homozygous diploid, classical genetics, liquid YPD with 10% FBS at 37 deg, reduced filamentation in liquid media PMID:36855815
- RBR1 (Rbr1p): null, homozygous diploid, classical genetics, low pH PMID:15189998
- FGR39: unspecified, heterozygous diploid, classical genetics, solid Spider medium or solid YEPD plus serum, transposon insertion proximal to, but not within, the ORF PMID:12773383
- SRG1: null, heterozygous diploid, classical genetics, solid Spider medium, heterozygous transposon insertion PMID:12773383
- CLA4: null, homozygous diploid, classical genetics, under all inducing conditions tested PMID:38949302
- IFU5: null, homozygous diploid, classical genetics PMID:31736226
- LSM6: repressible, heterozygous diploid, large-scale survey PMID:38980041
- HAP5: null, homozygous diploid, classical genetics, serum-containing, Spider, or Lee's solid media, and liquid S PMID:16215174
- CBK1: null, homozygous diploid, classical genetics, under all inducing conditions tested PMID:38949302; unspecified, heterozygous diploid, classical genetics, solid Spider medium, heterozygous transposon insertion PMID:12773383; null, heterozygous diploid, classical genetics, solid Spider medium, heterozygous deletion PMID:12773383
- STP2: null, homozygous diploid, classical genetics, decreased adherence to abiotic surfaces PMID:32425915
- IME2: null, homozygous diploid, classical genetics PMID:26472756
- CAALFM_C205640WA: null, homozygous diploid, classical genetics PMID:36847358
- CAALFM_C110710CA: unspecified, heterozygous diploid, classical genetics, solid Spider medium, transposon insertion proximal to, but not within, the ORF PMID:12773383
- GIN4: null, homozygous diploid, classical genetics, under all inducing conditions tested PMID:38949302
- VPS21: null, homozygous diploid, classical genetics PMID:19364843
- LSM5: repressible, heterozygous diploid, large-scale survey PMID:38980041
- ZCF3: null, homozygous diploid, classical genetics PMID:36847358
- GPR1: null, homozygous diploid, classical genetics, liquid Spider; solid serum, Spider, SLAD, or Lee's media, decreases also observed in proline- or methionine-induced filamentation, and in filamentation in an  PMID:15673611; null, homozygous diploid, classical genetics, solid FBS or Spider media, decreased filamentation is suppressed by dbcAMP (cAMP derivative) PMID:15302825; null, homozygous diploid, classical genetics, embedded in agar PMID:15302825
- FGR6-10: unspecified, heterozygous diploid, classical genetics, solid Spider medium, transposon insertion proximal to, but not within, the ORF PMID:12773383
- ATP1: null, homozygous diploid, classical genetics PMID:28280492; null, homozygous diploid, classical genetics, in a macrophage co-culture model and a macrophage-mimicking microenvironment PMID:36914568
- CSC25: null, homozygous diploid, classical genetics, solid serum-containing medium PMID:11004171
- PDE1 (3',5'-cyclic-nucleotide phosphodiesterase PDE1): null, homozygous diploid, classical genetics, serum-containing or Spider solid media, or embedded in YPS a, filamentous growth is wild-type in liquid media PMID:20558315
- VPS54: null, homozygous diploid, classical genetics, filamentation inducing solid media PMID:36226807
- FGR23: null, heterozygous diploid, classical genetics, solid Spider medium, heterozygous transposon insertion PMID:12773383
- ERG251: null, homozygous diploid, classical genetics PMID:39078851
- ECM29: null, heterozygous diploid, classical genetics, solid Spider medium, heterozygous transposon insertion PMID:12773383
- FGR41: unspecified, heterozygous diploid, classical genetics, solid Spider medium or solid YEPD plus serum, transposon insertion proximal to, but not within, the ORF PMID:12773383
- VPH2: null, homozygous diploid, classical genetics PMID:29522815
- FGR3: null, heterozygous diploid, classical genetics, solid Spider medium, heterozygous deletion or transposon insertion PMID:12773383
- GCR3: repressible, heterozygous diploid, large-scale survey PMID:38980041
- PRP18: repressible, heterozygous diploid, large-scale survey PMID:38980041
- GPA2: null, homozygous diploid, classical genetics, embedded in YPS or Spider agar PMID:20558315; null, homozygous diploid, classical genetics, solid FBS or Spider media, decreased filamentation is suppressed by dbcAMP (cAMP derivative) PMID:15302825
- FGR6-4: unspecified, heterozygous diploid, classical genetics, solid Spider medium, transposon insertion proximal to, but not within, the ORF PMID:12773383
- PBS2: null, homozygous diploid, classical genetics, under all inducing conditions tested PMID:38949302
- SNU66: repressible, heterozygous diploid, large-scale survey PMID:38980041
- FGR21: unspecified, heterozygous diploid, classical genetics, solid Spider medium, transposon insertion proximal to, but not within, the ORF PMID:12773383
- SAP9: null, homozygous diploid, classical genetics, serum hyphal-inducing condition PMID:31794816
- LYS14: null, homozygous diploid, classical genetics, filaments are shorter than WT PMID:36847358
- YDJ1: null, homozygous diploid, classical genetics, 10% serum medium at 37 deg PMID:29082232
- CAALFM_C109430WA: null, homozygous diploid, classical genetics PMID:29791811
- SOK1: null, homozygous diploid, classical genetics, under all inducing conditions tested PMID:38949302
- CKA2: null, homozygous diploid, classical genetics, under all inducing conditions tested PMID:38949302
- CWT1: null, homozygous diploid, classical genetics, attenuated filamentation on Spider medium PMID:19908200
- RIM8: null, homozygous diploid, classical genetics, solid Spider or Lee's media PMID:10601209; null, homozygous diploid, classical genetics, solid M199 medium pH 7.3 or 8.0 PMID:20375342
- VMA6: null, homozygous diploid, classical genetics PMID:29522815
- YPT72: null, homozygous diploid, classical genetics PMID:19364843
- RTG3: null, homozygous diploid, classical genetics, liquid YPD medium containing 10% FBS at 37 deg PMID:24606409
- TPK2 (cAMP-dependent protein kinase catalytic subunit): null, homozygous diploid, classical genetics PMID:28370450; null, homozygous diploid, classical genetics, on solid medium PMID:36879823; reduction of function, homozygous diploid, classical genetics, in the presence of 2.5 uM 1NM-PP1 ATP analog for 1 h PMID:37039635
- CCN1 (Ccn1p): null, homozygous diploid, classical genetics, solid Lee mannitol media, colonies do not exhibit radial filaments PMID:10330142; null, heterozygous diploid, classical genetics, solid Lee mannitol media, colonies exhibit fewer radial filaments PMID:10330142
- SYF2: repressible, heterozygous diploid, large-scale survey PMID:38980041
- RPS4A: null, homozygous diploid, classical genetics PMID:25937438
- PLC1: null, heterozygous diploid, classical genetics, blood agar at 37 deg C, solid serum-containing medium, solid PMID:16207920
- PRP42: repressible, heterozygous diploid, large-scale survey PMID:38980041
- TEC1: null, homozygous diploid, classical genetics PMID:36847358
- PRP24: repressible, heterozygous diploid, large-scale survey PMID:38980041
- PPG1: null, homozygous diploid, classical genetics PMID:25326520
- ZFU2: overexpression, homozygous diploid, classical genetics, forms smooth colonies under inducing conditions PMID:38905306
- CSI2: null, heterozygous diploid, classical genetics, solid Spider medium, heterozygous transposon insertion PMID:12773383
- QCR7 (ubiquinol--cytochrome-c reductase subunit 7): null, homozygous diploid, classical genetics, solid Spider medium at 37 deg for 7 days PMID:36923588
- PHM7: null, homozygous diploid, classical genetics PMID:29866033
- ENT2: null, homozygous diploid, classical genetics PMID:34585966; null, homozygous diploid, classical genetics, 39 deg C PMID:36809010; repressible, homozygous diploid, systematic mutation set, under repressive condtions at 39 deg C PMID:36809010; 1 more
- AHR1: null, homozygous diploid, classical genetics PMID:36847358
- ASH1: null, homozygous diploid, classical genetics, solid Spider medium PMID:12446785; null, heterozygous diploid, classical genetics, solid Spider medium PMID:12446785
- RFG1: null, homozygous diploid, classical genetics, solid Spider, serum-containing, Lee's ph 6.8 mannitol, and L PMID:11259598; overexpression, homozygous diploid, classical genetics, YPD at pH 4, OE suppresses filamentation in a hyperfilamentous clinical strain PMID:37933972
- GPI2: null, heterozygous diploid, classical genetics PMID:24356967
- GAP1: null, homozygous diploid, classical genetics PMID:12949183; null, homozygous diploid, classical genetics, solid Spider plus mannitol PMID:12949183; null, homozygous diploid, classical genetics, solid SLAD medium PMID:12949183; 3 more
- RPL16A: unspecified, heterozygous diploid, classical genetics, solid Spider medium or solid YEPD plus serum, transposon insertion proximal to, but not within, the ORF PMID:12773383
- CAALFM_C503480CA: null, homozygous diploid, competitive growth, agar containing 10% serum or 5% RPMI, on Spider or SLAD agar, mutant formed aberrant colonies which lacked the peripheral, invasive filaments observed for the wil PMID:22438810
- ARP1 (actin-related protein 1): null, homozygous diploid, classical genetics PMID:33363697
- EFR3: null, homozygous diploid, classical genetics PMID:35164565
- SSK2: null, homozygous diploid, classical genetics, under all inducing conditions tested PMID:38949302
- TPK1: null, homozygous diploid, classical genetics, under all inducing conditions tested PMID:38949302; reduction of function, homozygous diploid, classical genetics, in the presence of 2.5 uM 1NM-PP1 ATP analog for 1 h PMID:37039635; null, homozygous diploid, classical genetics, on solid medium PMID:36879823
- MRS4: null, homozygous diploid, classical genetics PMID:22846114
- PUT2: null, homozygous diploid, classical genetics, real-time kidney infection in a living host PMID:37917600
- SRB9: unspecified, heterozygous diploid, classical genetics, solid Spider medium, transposon insertion proximal to, but not within, the ORF PMID:12773383
- SNF4: null, heterozygous diploid, classical genetics, solid Spider medium, heterozygous transposon insertion PMID:12773383
- TRA1: reduction of function, homozygous diploid, classical genetics PMID:34849885
- ARL1: null, homozygous diploid, classical genetics, fetal calf serum or Spider medium PMID:28192532
- YPK1: null, homozygous diploid, classical genetics, either remains in yeast form or forms short pseudohyphae PMID:37561787
- HDA1: null, homozygous diploid, classical genetics, solid M199 pH8, Spider, embedded agar, SLAD and serum media; liquid Spider, GlcNac and serum media PMID:20730094
- GFA1: repressible, heterozygous diploid, classical genetics, after 24 h of repression by 25 ug/ml doxycycline PMID:41717330
- FRK1: null, homozygous diploid, classical genetics, under all inducing conditions tested PMID:38949302
- FGR47: unspecified, heterozygous diploid, classical genetics, solid Spider medium, transposon insertion proximal to, but not within, the ORF PMID:12773383
- UBP8: null, homozygous diploid, classical genetics PMID:35350439
- DCK1 (guanine nucleotide exchange factor DCK1): null, heterozygous diploid, classical genetics, solid Spider medium, heterozygous transposon insertion PMID:12773383
- MNN2: unspecified, heterozygous diploid, classical genetics, solid Spider medium, transposon insertion proximal to, but not within, the ORF PMID:12773383
- HPC2: null, homozygous diploid, classical genetics, liquid YPD with 10% FBS at 37 deg, reduced filamentation in liquid media PMID:36855815
- UGP1: repressible, heterozygous diploid, classical genetics, after 24 h of repression by 25 ug/ml doxycycline PMID:41717330
- SKN1: null, homozygous diploid, classical genetics PMID:39636210
- RIM20: null, homozygous diploid, classical genetics, solid M199 medium pH 7.3 or 8.0 PMID:20375342
- IRE1: null, homozygous diploid, classical genetics PMID:40321158; null, homozygous diploid, classical genetics, under all inducing conditions tested PMID:38949302; null, homozygous diploid, classical genetics, decreased filamentation in liquid media only PMID:36879823

Phenotype: filamentous growth: decreased
Growth in a threadlike, filamentous shape.
Child terms with annotated genes: filamentous growth: decreased (N-acetyl-D-glucosamine) (1)
